# heterotrimeric G-protein complex assembly

Organism: Homo sapiens
Source: Gene Ontology annotations
Aspect: biological process
Evidence codes: IBA biological aspect of ancestor

The aggregation, arrangement and bonding together of a set of components to form a heterotrimeric G-protein complex.

Genes annotated directly (1):
- PDCL (phosducin like): involved in, IBA

Identifier: GO:1902605
Synonyms: heterotrimeric G-protein complex formation
Parent terms: is a protein-containing complex assembly
